# PMC2474812__F1

Organism: Homo sapiens
Source: Harmonizome dataset PFOCR Pathway Figure Associations 2024
Set type: pathway
Association: protein-pathway associations extracted from figures in published literature
Measurement: association by literature curation

Classical and back-door pathways of androgen biosynthesis (Pathway Figure Optical Character Recognition, )

Genes (13):
- AKR1C1 (aldo-keto reductase family 1 member C1)
- UGT2B17 (UDP glucuronosyltransferase family 2 member B17)
- AKR1C2 (aldo-keto reductase family 1 member C2)
- HSD17B3 (hydroxysteroid 17-beta dehydrogenase 3)
- HSD17B2 (hydroxysteroid 17-beta dehydrogenase 2)
- CYP7B1 (cytochrome P450 family 7 subfamily B member 1)
- SRD5A1 (steroid 5 alpha-reductase 1)
- CYP19A1 (cytochrome P450 family 19 subfamily A member 1)
- CYP17A1 (cytochrome P450 family 17 subfamily A member 1)
- AKR1C3 (aldo-keto reductase family 1 member C3)
- CYP11A1 (cytochrome P450 family 11 subfamily A member 1)
- STS (steroid sulfatase)
- UGT2B15 (UDP glucuronosyltransferase family 2 member B15)

Study: PMC2474812
Link: https://pfocr.wikipathways.org/figures/PMC2474812__F1.html
